Organism: Homo sapiens
Source: Harmonizome dataset COMPARTMENTS Text-mining Protein Localization Evidence Scores
Set type: cellular component
Association: protein-cellular component associations from automated text-mining of biomedical literature
Measurement: association by text-mining

Genes (1053):
PML, CDK9, CCNT1, COIL, SP100, SRSF2, DAXX, HEXIM1, FANCD2, MCM7, MCM2, HDAC9, CDC45, H3-3B, H3-3A, CBS, H3-7, CDC6, NSMF, HDAC1, TP53, FANCA, FBLL1, CDK8, SUPT5H,
NPM1, CHD4, FANCC, SETD1A, TARBP2, SMN2, BRD4, MTA1, REM2, CDT1, RTF1, RARA, GMNN, TAT, NPB, NUCLEOLIN, CPSF3, KAT2B, ELOB, FANCI, CPSF1, MTA2, CUL5, MED12, TAF8,
SUPT4H1, FANCM, GINS4, ZEB1, ELOA, H4C3, H4C2, H4C1, H4C5, H4C4, H4C12, H4C11, H4C9, H4C8, H4C15, H4C14, H4C6, H4C13, H4C16, EZH2, HNRNPC, CTR9, FANCF, MED13, HNRNPDL,
CDC73, SIN3A, CSTF2, BRCA2, SMN1, ZBTB16, CUL2, HDAC3, H2BC26, H2BC18, H2BC5, H2BC9, BCL6, HDAC2, SUZ12, H2BC7, H2BC4, H2BC1, PRKN, GTF2B, MDM2, CDK2, MED1, TBP, SETD2,
MED23, AFF4, TRRAP, ATRX, CREBBP, BRCA1, FANCE, ZEB2, JAG2, SUMO3, ATXN7, SUMO2, LEO1, ELOC, CSTF3, CTSS, ELL, CCNT2, FANCL, VHL, CASK, XPO1, PSPC1, LARP7, CCNC,
MED19, SUPT6H, RBX1, MTA3, KAT5, ZKSCAN7, CDK7, RCOR1, HEXIM2, WDR5, SMARCA4, MCM6, CCNK, MMUT, PCNA, CDH1, SRSF1, SSRP1, RBBP4, HIPK2, MED26, CPSF2, NCOR1, MSL2, WRN,
CDKN2A, ATM, LGALS4, SMARCA2, DDX20, MCM10, MED15, CTBP1, LMNA, NXF1, FAAP24, BRIP1, ASH2L, SGF29, KDM1A, MXI1, TOP1, MXD4, LBR, MED16, NELFB, WDR82, MCM3, MRE11, EMD,
RAD51, RNF4, NPAT, H2AX, CDC7, USP7, SAP30, SUMO1, ZFPM1, PCF11, CLK1, ELL2, SP140, HEY1, WDHD1, SUDS3, MYC, CSTF1, CDKN1A, NELFA, DRAP1, BCL6B, PALB2, MED31, ZNF629,
ZNF569, ZNF763, ZNF501, ZNF44, SENP1, DBF4, PIAS4, SAP18, NOTCH1, ESR1, HDAC4, NONO, AFF1, KMT2B, MLLT1, POLI, POLR2A, HNRNPA1, ZNF436, MCM4, HSPA4, NUP153, TADA3, LMNB1, TADA2A,
GEMIN4, KAT7, ZNF222, AIRE, PNN, MED14, MEPCE, BBOX1, MED6, NR3C1, ZBTB7A, MCM5, SNAI1, FANCG, GFI1B, GATAD2B, HEY2, RNPS1, CHEK1, LSM11, RUNX1, PRC1, SLBP, FOS, HIC1,
ISYNA1, MRGBP, BMI1, CISH, MED8, CHD3, UBTF, NUP98, CDK19, MBD3, MED13L, RB1, CCND1, PHF21A, FAAP100, TERF1, MECP2, MSL3, NXF3, ZNF346, PHAX, EP400, CASP8AP2, CCNL1, MED17,
TOPBP1, ERBB2, DDB1, KHDRBS1, H2AC20, RAD50, H2AC18, H2AC19, DNAH8, LMNB2, REST, FBXW7, NXF2B, NXF2, MYB, BCL11B, CD79A, NPAS4, HES3, WRAP53, CDK4, SKI, PHF19, USP22, CSN1S1,
SYMPK, MAMLD1, MYBBP1A, U2AF2, RBBP5, NUMA1, SETD1B, RANGAP1, ATXN7L3, MED21, MED29, ZNF135, RECQL4, JUN, MED24, HINFP, MED10, MYCL, HDAC5, DDX19B, TERT, THRAP3, SCX, CPSF6, CD4,
PIAS1, GFI1, ARID4A, SETDB1, DMAP1, CDK1, CTSK, HNRNPU, CBFA2T3, TRIM28, FAN1, YEATS4, RBPJ, MED7, NOP10, GNL3L, AFF2, SNAI2, LSM10, AR, HES6, BCLAF1, RAE1, RING1, CALCOCO2,
DNMT3B, MED25, HOXA9, NUP214, ISG20, CBX5, TAF10, ALKBH5, NCOR2, PABPN1, CCNL2, RUNX1T1, TRIM24, ZNF331, TMEM54, PIAS2, BACH2, HSF1, TICRR, TGFB1, INS, H2AB2, AFF3, TPR, CREB1,
BCOR, HES5, RNASE1, CTSL, SKP1, AKT1, TLE2, DR1, TRIM27, SENP3, MED30, KAT2A, MCM9, MAPT, H2AJ, H2AC17, H2AC14, H2AC7, H2AC12, GATAD2A, SRSF3, H2AC11, CDK11A, MACROH2A2, EED,
H2AC8, H2AC4, H2AZ2, STRAP, H2AB1, DHX9, CTBP2, TOPORS, NANOG, HOXD9, MACROH2A1, SALL1, MAGOHB, NXT1, TADA2B, TCEA1, CARM1, SNRPD2, NOL7, MTF2, MAGOH, STAT3, MX1, SSX1, UBE2I,
ZBTB4, ASXL1, YY1, CXXC1, SNAI3, CLOCK, SSU72, DPY30, MED28, CTSB, TLE1, BARD1, PIAS3, SNW1, NHP2, TGIF2, STRA13, DDX1, MAX, MYOD1, ODC1, SART3, BRWD1, MYEF2, ENY2,
GEMIN5, NUTF2, CALM3, MAML1, CCND3, CALM2, CALM1, CCNH, HNMT, UBE2H, NFAT5, CHD1, CDK2AP1, HELQ, MBD3L1, E2F4, IFNA1, NOP53, YTHDC1, SIN3B, PRKDC, BANF1, EEF1G, TCERG1, NUP62,
TOP2B, DKC1, SMARCA1, MED27, RNF168, ING3, HNRNPL, PTBP1, CUX1, HIPK3, KLF10, USPL1, SRC, BRD2, LEMD3, OGT, RELA, E2F7, BTAF1, CTSH, ELP3, MCRS1, SNIP1, NOP58, PRPF38A,
DHX15, DNMT1, SLK, MED9, RPAP2, HRAS, SLC6A4, HIC2, NBPF1, EZH1, NSMCE2, FOXG1, GEMIN6, ARID3A, AEBP2, KAT14, POLR2G, ASF1A, ING4, HIPK1, NCOA2, CENPS, HSP90AA1, SOX2, TCEA2,
SINHCAF, TBX2, BOLL, ATXN1, FOXP1, MXD1, CIITA, BRMS1, SAP30L, CTLA4, MEN1, STX8, GSTA3, NPRL3, NUP50P1, ANKLE1, BRMS1L, GSTA4, GSTA2, ABT1, TOP3A, GSTA1, NCOA1, EWSR1, MBIP,
SNU13, MORC3, TNPO1, REM1, SFPQ, SMAD2, TAF6, NOC3L, NOLC1, TWIST1, FUS, WTAP, ANK1, SKIL, STAT2, PCGF2, ELOA2, NAB2, UBE2T, LRWD1, TAF7, SIM2, HNRNPK, ING1, SETD7,
MAML2, RUVBL2, NR1D2, XRCC6, KMT2A, DNMT3A, MAML3, JARID2, ZNF512, CUL1, RARS1, NOP56, MECOM, CPSF4, N4BP1, LRRC41, SIRT1, PRMT2, SNRPD1, NXF5, RRM1, ORC3, TBX3, INTS6, BCL11A,
ZPR1, MLLT3, HCFC1, PCCA, GNL3, MEF2C, MAP1LC3B2, FANCB, CSTB, GPS2, NRAS, ME3, RBM14, VDR, MYBL2, COMMD1, RPL34, UBE2S, PQBP1, PPARG, MBD3L2, BAX, SKP2, NUP50, ANKS1B,
GLB1, KLF16, EIF4E, VBP1, EGLN2, INTS9, CASP3, ST3GAL1, ELP4, CCND2, DYRK1A, LGALS1, GTF2H4, CDC34, TARDBP, RRAD, KDM5A, PHF1, GEMIN7, MAF, EGR1, DDX47, GLI1, MED18, INTS11,
PLK1, NCOA6, SRSF9, DOT1L, UBE2K, TREX2, SMAD3, ID2, TUG1, FRG1, HMGA1, SUV39H1, MEAF6, GMIP, HEYL, ST6GALNAC3, TDP2, SRRT, ING2, ALB, TMBIM4, YBX1, PAX5, WT1, MBNL2,
GGNBP1, FOXN3, MAG, SALL4, RNF8, UBE2M, DEK, CUL4A, FOXP4, RPL11, HBP1, PPP1R10, L3MBTL1, CLK3, SENP7, HIF1A, PBX1, POLR1G, EGFR, LCP2, ACTB, BLM, UBA2, NEUROG2, BCL2L1,
POLR2I, RNASEH2A, ACTG1, YAF2, ACIN1, WBP4, ZNF451, PAX2, ZNF200, E2F8, PELP1, KRAS, PKM, PNISR, CSTF2T, RBM23, ZNF91, PKP3, BCKDHB, SATB1, RMI2, HESX1, MBNL3, RABL6, DICER1,
SGPL1, RRM2, STAT1, CNBP, PRMT5, ZNF638, SP3, ZBTB10, LEF1, ZBTB42, WNT2, FOXP2, OSR2, EBF1, MNX1, RBBP8, RNF111, IWS1, DDX5, RPL5, TFIP11, MSC, TEX10, NELFE, PTEN,
NMD3, LCN2, ZBTB8A, CSTA, RNF38, ZBTB5, SP110, LMO2, ATRIP, TNF, KMT5A, KMT2E, ETS1, SMC5, RNGTT, TGIF1, SOCS1, CDKL5, RAD52, PHF6, RPRD1A, RPRD2, ZNF169, ZBTB45, MBNL1,
MRPL36, KMT5C, CCNA2, CCNE1, IRF1, ALKBH2, CST3, GEMIN8, CDX2, CNGB1, POLR2F, SCML2, BRPF3, SUPT20H, NSRP1, GEM, FAM50A, BIRC5, USP28, ZMYM6, TRA2B, SRF, SF3B3, SOCS3, ETV4,
EIF4A3, PRPF6, PIEZO1, B3GNT5, PARP1, PPM1G, HNRNPM, RAN, UBOX5, PFAS, MCMBP, RRP12, ZFPM2, TAF9, ARIH1, SIRAL1, CCDC134, MUS81, HNF4A, DHX30, HTT, RNF220, ZNF157, PRX, ZNF256,
CEP85, MNT, HMBOX1, POP4, NFATC1, ARL6IP4, DROSHA, TRIM66, ASB6, GFM2, SIX3, TCEANC, SRPK1, ASB5, ITGA2, WDR18, CBX8, KLF1, RAD18, IL2, SNRNP70, DUSP11, ERVW-1, ELF4, ZFHX4,
INTS7, MBD2, ZNF521, REXO1, SAFB, DGCR8, CLPSL1, MED20, TAF9B, CDK12, MED11, GARIN3, GCG, RMI1, SCAF8, RYBP, LAT, PARN, SOX9, POU5F1, METTL3, TFF1, MPHOSPH10, SCML1, ADARB2,
NFX1, RNF31, IKZF1, PSME3, EAF1, SIAH1, WDR83, VAV1, MLIP, COPS9, RBM11, ZHX2, BRD1, SUN1, ATR, SF3A1, MVD, INTS12, BICRA, MZF1, DCK, TRIM10, KDM6A, APEH, RANBP2,
ZNF496, CAMK2B, WBP11, SS18, PKP1, ASB11, TCF12, XRCC3, TRIM26, GGNBP2, SEMA3G, RBM4, WDR33, LIG4, RNF20, ILF3, TLE5, RBMY1J, KIF9, RBAK, RSL1D1, PHC1, CGB5, CGB7, CFAP20,
TMEM71, INTS1, TAF1L, PHRF1, BRDT, FRA10AC1, PKLR, IFI16, NKX2-2, HDAC7, TRIM15, LBX2, FEZF1, JDP2, RLIM, ZNF217, RPRD1B, CGB3, ZBTB34, ZNF106, NBN, HMGB3, SOCS6, CGB8, PSIP1,
PDAP1, PA2G4, APBB1, GLYATL1, MYF5, SP1, CKAP2, CRY2, PRPF40A, MSH2, MKI67, FTO, RD3, WSB1, IFNB1, TLE3, GGH, HIPK4, SMARCAD1, RAD17, NSFL1C, MEIS1, HAT1, TEN1, PCLAF,
CDC25A, INTS4, TFPI, GATA2, RAMAC, SMARCA5, ARID4B, GRIK5, MANF, YEATS2, DAP, AICDA, GLI3, POMC, MTOR, GPR148, ARGLU1, NRIP1, TPH2, ELOA3P, ZNF10, ZNF22, FBXO40, TCF3, USP1,
LUZP4, ZNF423, SAP25, WDR20, ATAD5, FEZF2, SSX5, SSX3, TGIF2LY, PAG1, SAE1, ZNF263, MAF1, EXD2, HES7, ID4, PRDM1, PGM3, RBL2, PGR, SIX2, MYCN, EGR2, TRIM22, PRMT1,
HBZ, RBBP7, CEACAM3, MGAM, RPP38, CHGB, RSRC1, CYP1A1, ALKBH8, KAT8, EML1, EAF2, HNRNPF, HMX1, RRN3, PUM3, ZGPAT, GADD45A, ZCCHC12, PIN1, LIG1, POLE4, JAK2, METTL14, CENPL,
ZNF827, ZNF652, GPKOW

Gene list: nucleoplasm
That part of the nuclear content other than the chromosomes or the nucleolus. (Gene Ontology, GO_0005654)
